Gene set: NDUFA4
Species: Homo sapiens
Database: Harmonizome dataset Pathway Commons Protein-Protein Interactions
Description: NDUFA4, mitochondrial complex associated. The protein encoded by this gene belongs to the complex I 9kDa subunit family. Mammalian complex I of mitochondrial respiratory chain is composed of 45 different subunits. This protein has NADH dehydrogenase activity and oxidoreductase activity. It transfers electrons from NADH to the respiratory chain. The immediate electron acceptor for the enzyme is believed to be ubiquinone. [provided by RefSeq, Jul 2008] (NCBI Entrez Gene Database, 4697)
Link: http://www.ncbi.nlm.nih.gov/gene/4697
Set type: interacting protein
Association: protein-protein associations from low-throughput or high-throughput protein-protein interaction data
Measurement: association by data aggregation

Genes (1073):
ABCE1, ABHD12, ACACA, ACADM, ACOT8, ACOX1, ACSL3, ACTA2, ACTB, ACTBL2, ACTN1, ADRB2, ADRM1, AFF4, AFG3L2, AGK, AGL, AGO1, AGO2, AGO3, AHCY, AHNAK, AIFM1, AKAP8L, ALB,
ALDH1B1, ALDH2, ALDH3A2, ALDH9A1, ALDOC, ALG1, ALYREF, AMPD1, ANK2, ANXA1, ANXA2, ANXA4, ANXA7, AP1G1, AP2A1, AP2A2, AP2B1, AP2M1, APOBEC3B, APP, ARCN1, ARF1, ARG1, ARL8A, ASPH,
ATAD3A, ATAD3B, ATAD3C, ATG3, ATG4A, ATG4B, ATG7, ATP1A1, ATP1A2, ATP1A3, ATP1B3, ATP2A2, ATP2A3, ATP5F1A, ATP5F1B, ATP5F1C, ATP5F1D, ATP5MF, ATP5MG, ATP5MK, ATP5PB, ATP5PD, ATP5PF, ATP5PO, ATXN10,
ATXN2L, AUP1, AURKB, BAG2, BAG4, BAX, BCAP31, BCAS2, BCKDHA, BEND5, BMI1, BRIX1, BSG, BUB3, BZW1, BZW2, C18orf32, C1QBP, C3, C8orf33, CAD, CALM1, CALML5, CALR, CANX,
CAPZB, CARM1, CAT, CBR3, CBS, CCDC124, CCDC47, CCDC85C, CCT2, CCT3, CCT4, CCT5, CCT6A, CCT7, CCT8, CDC37, CDC42EP1, CDC5L, CDIPT, CDK15, CDK4, CEPT1, CFL1, CHCHD3, CHCHD6,
CHD4, CHP1, CHTOP, CIRBP, CIZ1, CKB, CLIC1, CLINT1, CLN6, CLNS1A, CLPB, CLPP, CLPX, CLTA, CLTC, CLTCL1, CNN3, CNNM3, COA6, COPA, COPB1, COPG2, COX17, COX4I1, COX5A,
COX6B1, COX6C, COX7A2, COX7B, CPSF1, CPSF6, CPT2, CRKL, CSE1L, CSNK2A1, CSNK2A2, CSTB, CTPS1, CTSA, CTSD, CUL3, CYB5B, CYB5R3, CYP2C8, CYP4Z2P, DAD1, DAP3, DARS1, DAZAP1, DCD,
DDB1, DDOST, DDX1, DDX17, DDX20, DDX21, DDX24, DDX27, DDX3X, DDX5, DDX6, DENND3, DGAT2L7P, DHCR7, DHRS7, DHRS7B, DHX15, DHX30, DHX57, DHX8, DHX9, DICER1, DKC1, DLAT, DLD,
DNAAF4, DNAJA1, DNAJA2, DNAJA4, DNAJB1, DNAJB11, DNAJB2, DNAJB6, DNAJB8, DNAJC10, DNAJC11, DNAJC7, DOCK7, DOK1, DPM1, DRG1, DSC2, DSG1, DSP, DUT, DYNC1H1, ECH1, ECPAS, EEF1A1, EEF1A2,
EEF1B2, EEF1G, EEF2, EFTUD2, EGFR, EIF2S1, EIF3B, EIF3H, EIF3I, EIF4A1, EIF4B, EIF5A, EIF5A2, EIF6, ELAVL1, ELOB, ELOC, EMD, ENGASE, ENO1, ENO2, EPDR1, EPHX1, EPPK1, EPRS1,
ERBB2, ERH, ERLIN2, ERP44, ERRFI1, ESYT2, EWSR1, EXOSC1, EXOSC10, EXOSC2, EXOSC4, EXOSC9, EZR, F7, F8, FAF2, FAM162A, FAM186B, FAM91A1, FANCD2, FANCI, FAR1, FASN, FAU, FBL,
FKBP5, FKBP8, FLCN, FLG2, FLNA, FLNB, FLNC, FNIP1, FOXK1, FOXK2, FTSJ3, FUS, FYCO1, G3BP1, GABARAP, GABARAPL1, GABARAPL2, GANAB, GAPDH, GAR1, GART, GATAD2A, GCDH, GCN1, GFAP,
GID8, GIGYF1, GLA, GLUD1, GMDS, GMPPA, GMPS, GNB1, GNB2, GNB3, GNB4, GNL3, GPC4, GPC6, GRB2, GRSF1, GRWD1, GSN, GSTP1, GTF2I, GTF3C1, GTF3C3, GTF3C5, GTF3C6, GYG1,
GYS1, H1-0, H1-10, H1-2, H2AC4, H2AZ2, H2BC13, H2BC21, H4C6, HACD3, HACL2, HADHA, HADHB, HAT1, HAUS5, HAX1, HEATR1, HIGD1A, HLA-B, HM13, HNF4A, HNRNPA0, HNRNPA1, HNRNPA2B1, HNRNPA3,
HNRNPAB, HNRNPC, HNRNPCL1, HNRNPD, HNRNPDL, HNRNPF, HNRNPH1, HNRNPH2, HNRNPH3, HNRNPK, HNRNPL, HNRNPM, HNRNPR, HNRNPU, HNRNPUL1, HNRNPUL2, HP1BP3, HPRT1, HSD17B10, HSD17B12, HSD17B4, HSDL2, HSP90AA1, HSP90AA2P, HSP90AB1,
HSP90AB2P, HSP90B1, HSPA1B, HSPA1L, HSPA4, HSPA4L, HSPA5, HSPA6, HSPA7, HSPA8, HSPA9, HSPB1, HSPBP1, HSPD1, HSPE1, HSPH1, HUWE1, HYOU1, IARS1, IFIH1, IGF2BP1, IGF2BP2, IGF2BP3, IGHG2, IGHM,
IGKV1-5, ILF2, ILF3, ILK, IMMT, IMPDH2, IPO4, IPO5, IPO7, IPO8, IPO9, IQCB1, IQGAP2, IQSEC1, IRAK1, IRS4, JUP, KARS1, KBTBD6, KCNH2, KDELR2, KEAP1, KHDRBS1, KHSRP, KLHL12,
KPNA2, KPNB1, KRT1, KRT10, KRT13, KRT14, KRT16, KRT17, KRT2, KRT24, KRT27, KRT3, KRT4, KRT5, KRT6A, KRT6B, KRT6C, KRT71, KRT75, KRT76, KRT77, KRT82, KRT9, KRTCAP2, KYAT3,
LAGE3, LAMP1, LARP1, LARS1, LDHA, LETM1, LETM2, LGALS3BP, LGALS7B, LGMN, LIMS1, LIMS2, LLGL1, LMAN1, LMAN2, LMNA, LONP1, LPCAT1, LRPPRC, LRRC4, LRRC47, LSM2, LTV1, LYAR, LYPLAL1,
LZTR1, M6PR, MAD2L1, MAGED1, MAGED2, MAIP1, MAP1A, MAP1B, MAP1LC3A, MAP1S, MAP4, MAP7D1, MARS1, MAT2A, MATR3, MBD3, MCCC2, MCM3, MCM5, MDH2, MGME1, MGST1, MICOS13, MIF, MLF2,
MLLT11, MMS19, MOV10, MPP2, MRPS11, MRPS14, MRPS22, MSH6, MTA1, MTA2, MTAP, MTHFD1, MTHFD1L, MTHFD2, MTREX, MYBBP1A, MYCBP, MYCBP2, MYH9, MYL6, MYO1B, NACA, NAP1L1, NBR1, NCOA5,
NCOA7, NDUFA10, NDUFA11, NDUFA12, NDUFA13, NDUFA2, NDUFA5, NDUFA6, NDUFA7, NDUFA8, NDUFA9, NDUFAF3, NDUFAF4, NDUFB10, NDUFB11, NDUFB3, NDUFB5, NDUFB7, NDUFB8, NDUFB9, NDUFC2, NDUFS1, NDUFS2, NDUFS3, NDUFS4,
NDUFS5, NDUFS6, NDUFS7, NDUFS8, NDUFV1, NDUFV2, NDUFV3, NEDD4, NEK1, NEK9, NFKB1, NIF3L1, NIP7, NIPSNAP1, NIPSNAP2, NKRF, NME1, NOMO3, NONO, NOP2, NPEPPS, NPM1, NQO2, NSMAF, NUCLEOLIN,
NUDT1, NUDT16L1, NUDT21, NUP205, NUP210, NUP214, NUP88, NUP93, NXF1, OAT, OSBPL8, OSGEP, OTOP2, OXA1L, PABPC1, PABPC4, PABPN1, PAICS, PARK7, PARP1, PARP2, PARVA, PARVB, PCBD1, PCBP1,
PCBP2, PCMT1, PCNA, PCYOX1, PDCD6, PDCD6IP, PDHB, PDIA3, PDIA6, PDXK, PEF1, PELO, PFKP, PFN1, PFN2, PGAM2, PGK1, PGRMC1, PGRMC2, PHB1, PHB2, PHGDH, PHKA1, PHKA2, PHKG2,
PI4KA, PIP, PKDREJ, PKM, PKP1, PKP2, PLEC, PLOD1, PLOD3, PLRG1, PLS3, PNKD, POF1B, POFUT2, POLDIP2, POLR1A, POLR2A, POLR2B, POLR2H, PPA1, PPIA, PPP1CC, PPP2CA, PPP2CB, PPP2R1A,
PPP2R1B, PPP2R2B, PPP2R5C, PPP2R5E, PPP6C, PPP6R3, PRDX1, PRDX2, PRDX3, PRDX4, PRDX6, PRH2, PRKAA1, PRKAG1, PRKAR2A, PRKCI, PRKCZ, PRKDC, PRMT1, PRMT5, PRPF19, PRPF38B, PRPF39, PRPF6, PRPF8,
PRPH, PRRC2C, PSMA6, PSMB1, PSMB2, PSMB5, PSMC2, PSMC3, PSMC4, PSMC5, PSMD2, PSMD3, PSMD6, PSME3, PTBP1, PTRH2, PUF60, PURA, PWP1, QPCT, RAB10, RAB11A, RAB14, RAB15, RAB1A,
RAB1B, RAB21, RAB33B, RAB39A, RAB3GAP2, RAB5C, RAB6A, RAB7A, RAD23A, RAF1, RANBP1, RANBP6, RANBP9, RARS1, RASSF1, RASSF5, RBBP4, RBBP6, RBBP7, RBM10, RBM12B, RBM14, RBM15, RBM15B, RBM22,
RBM28, RBM3, RBM34, RBM39, RBMX, RBMXL2, RCBTB1, RCC2, RCN2, RDX, RFC3, RFC5, RFT1, RHBDD2, RHOT1, RHOT2, RNF2, RNMT, RNPS1, RO60, RPF2, RPL10, RPL10A, RPL10L, RPL11,
RPL12, RPL13, RPL13A, RPL14, RPL15, RPL17, RPL18, RPL18A, RPL19, RPL21, RPL22, RPL23, RPL23A, RPL24, RPL26, RPL26L1, RPL27, RPL28, RPL29, RPL3, RPL30, RPL31, RPL35, RPL36, RPL37A,
RPL38, RPL4, RPL5, RPL6, RPL7, RPL7A, RPL7L1, RPL8, RPLP0, RPLP1, RPLP2, RPN1, RPN2, RPS10, RPS13, RPS14, RPS15A, RPS16, RPS17, RPS18, RPS19, RPS2, RPS20, RPS23, RPS24,
RPS25, RPS27, RPS28, RPS3, RPS3A, RPS4X, RPS5, RPS6, RPS7, RPS8, RPS9, RPSA, RPTN, RRP1, RRS1, RSL1D1, RSU1, RTCB, RUVBL1, RUVBL2, S100A11, S100A14, S100A16, S100A8, S100A9,
SACM1L, SAFB, SAFB2, SAMHD1, SCAMP3, SCO1, SCO2, SDF2L1, SDF4, SDHA, SDHB, SEC22B, SEC23A, SEC23B, SEC24A, SEC24B, SEC24C, SEC61A1, SEC61B, SERBP1, SERPINB13, SERPINB2, SERPINB3, SERPINB4, SET,
SF3A1, SF3B1, SF3B3, SFN, SFPQ, SFXN1, SGPL1, SHC1, SKP1, SLC16A1, SLC1A5, SLC25A1, SLC25A10, SLC25A11, SLC25A12, SLC25A13, SLC25A18, SLC25A19, SLC25A21, SLC25A22, SLC25A3, SLC25A33, SLC25A4, SLC25A5, SLC25A6,
SLC2A1, SLC37A4, SLC39A7, SLC3A2, SLC7A5, SLC7A9, SLIRP, SLK, SMARCB1, SMARCC2, SMC3, SMC4, SNRNP200, SNRNP70, SNRPA, SNRPB, SNRPC, SNRPD1, SNRPD2, SNRPD3, SNRPE, SNRPF, SNRPG, SPTAN1, SPTBN1,
SPTBN4, SPTLC1, SQSTM1, SRP14, SRP9, SRPRB, SRPX, SRRM2, SRRT, SRSF1, SRSF10, SRSF2, SRSF3, SRSF4, SRSF5, SRSF7, SRSF9, SSB, SSBP1, SSR1, SSR3, SSR4, ST13, STAT1, STAT2,
STAT3, STBD1, STIP1, STK3, STK4, STOML2, STRBP, STT3A, STUB1, SUPT16H, SV2A, SYNCRIP, SYNGR1, SYNJ2BP, TAB1, TAF15, TAGLN2, TARBP2, TARDBP, TARS2, TBC1D15, TBC1D2B, TCP1, TECR, TEFM,
TENM3, TEX10, TF, TFG, TFRC, TGM1, THEM6, THOC2, THOC6, TIA1, TIAL1, TIMM10, TIMM13, TIMM21, TIMM23, TIMM50, TIMMDC1, TM9SF2, TMED10, TMED2, TMEM109, TMEM160, TMEM205, TMEM33, TMPO,
TMX1, TNFAIP2, TNPO1, TNPO2, TNPO3, TNRC6B, TNS2, TOMM22, TOMM70, TOP1, TP53, TPI1, TPR, TRA2A, TRABD, TRAFD1, TRAP1, TRIM21, TRIM28, TRIM41, TSC22D1, TSR1, TSR2, TTC1, TUBA1A,
TUBA1B, TUBA1C, TUBA3C, TUBA4A, TUBB, TUBB1, TUBB2A, TUBB2B, TUBB3, TUBB4A, TUBB4B, TUBB6, TUFM, TXN, U2AF1, U2AF2, U2SURP, UBA52, UBASH3B, UBC, UBE2C, UBE2L3, UBE2S, UBL4A, UFL1,
UNC80, UQCRC1, UQCRC2, USP7, VAMP3, VAPA, VAPB, VAT1, VCP, VDAC1, VDAC2, VIM, VKORC1, VTN, WBP2, WDFY3, WDR11, WDR45B, WDR6, WDR77, WRAP73, XPO1, XPO5, XPOT, XRCC5,
XRCC6, XRN2, YAE1, YBX1, YBX3, YLPM1, YME1L1, YTHDC2, YTHDF2, YWHAB, YWHAE, YWHAQ, YWHAZ, ZC3H15, ZC3H4, ZC3HAV1L, ZCCHC8, ZMPSTE24, ZNF326, ZNF510, ZNF568, ZNF638, ZNG1F
